ZNF564 (zinc finger protein 564)
Homo sapiens, ChEA3 tissue library, pancreas

Content: genes co-expressed with the factor in samples of this tissue

Co-expressed genes (300):
FIP1L1, TDRD3, UIMC1, ZNF699, RMDN2, ZNF79, H4C1, TASP1, H2BC4, ZNF222, BTNL10P, GPR34, NLRC4, MIER1, ZNF615, GTSF1, DENND1B, AC005730.2, CCR9, H3C4, FASLG, TNFSF8, MAN1A2, TBCEL, ZNF230,
YPEL5, GLT1D1, H2AC8, H2AC7, RP11-167N24.3, OR51C4P, RP11-632K20.7, ARL11, RP11-483E23.3, ZNF75A, TNNC2, ZBTB14, KLRC1, HELQ, PRIMPOL, H2BC7, RP11-844G16.1, RPL12P28, H3C11, SPAAR, NCR1, C3orf38, RP11-18B3.2, NFXL1, AC127070.1,
FAM209A, FBXO40, PYHIN1, SSH2, IPCEF1, PAIP2, SCGB2A2, H4C6, ANGPTL5, MORC3, RP11-235P11.1, NDUFAF4P1, GPR65, PREX2, RP11-55K22.2, RP3-354N19.3, CDYL, STK4, FDPSP3, METTL21C, GAPDHP42, SCLT1, CD28, ARHGAP15, RP11-378J18.6,
SLC9A9, ERICH6, RP4-559A3.7, TXK, JAK2, H1-3, AC013264.1, BIN2, ZNF614, CTBP2P2, AP000925.2, SUB1P2, SETP10, CELF2, FAM13B, RP11-449I17.9, OR2U1P, H2AC21, POTEB2, SEPTIN7, PLEK, MGAT4D, CTC-281M20.3, H2BC9, RAD9B,
FBXW7, RP11-344N17.9, RP11-126M14.1, SLC9B1P2, IL3, RPL23AP63, RP11-63A23.2, NUTF2P4, ADIPOR1, OR1K1, SLC9B1P4, RP11-39E3.5, LRRC72, RP11-515C16.1, CST7, H4C13, XXBAC-B476C20.10, AC009518.2, HMGB1P32, ARL2BPP10, RP11-758G22.2, AC009518.3, AL356053.1, RP4-799G3.2, RP4-562J12.1,
FRG2HP, SPANXD, MTND5P7, CTB-159G17.4, FYB1, H2AC17, MTND4P7, LRRC43, HNRNPA1P19, RPL22P19, EIF4ENIF1, RP11-391J13.1, PRKCQ, CRBN, PRKCB, OGFOD1P1, FLACC1, NDUFAF4P4, ING3, UBE2Q2, CD46P1, R3HCC1L, RP11-670E13.3, NLRP13, ANO2,
RP11-423E7.1, RP11-9M16.3, POU5F1P5, RP11-366M4.11, AC093642.5, TRAF3IP3, ZNF101P1, UBA52P5, FRG1KP, RELL1, ZNF350, FLI1, RP11-114F3.5, PIK3CG, LUC7L2, RP11-72K17.2, GIMAP2, CRYGC, H2AC14, RP11-403I13.4, ZNF582, RP11-488L18.6, CD244, TBC1D31, SETDB2,
GAPT, RFESD, MGAT4EP, TBX21, YTHDF2P1, CX3CR1, BCL2L2-PABPN1, C1orf162, GIMAP7, MTCO3P9, FRG2DP, TRAT1, SH2D1A, TASL, GZMA, SKAP1, CYTIP, MYL4, STON2, GVINP1, AC010150.1, GIMAP4, RP11-849F2.7, ZNF253, CDC14A,
LCP2, SPANXN1, GZMH, ATP5MKP1, MATK, TIPE2, ANKAR, H2BC15, AL078584.1, LCP1, FPR1, SPANXN5, LEO1, KLHDC1, DOCK8, HMGB3P11, GVQW1, ERICH6B, TFEC, GIMAP8, APBB1IP, RIOK3, CD160, AKAP5, IKZF1,
ASB14, TGM5, CNST, WIPF1, PRF1, RP11-366M4.15, CARNMT1, GZMB, RO60, THEMIS2, RPL7AP65, H4C11, AIF1, CD48, PCMTD1, SCFD1, CD52, CRTAM, BTK, RP11-974F13.1, BTLA, ARHGAP25, RP11-236P24.1, RP11-467H10.1, THEMIS,
FGFBP2, FCRL6, XXBAC-BCX360G3.2, XXBAC-BPG554J19.2, ELOCP22, NSUN6, NFE2, TXNP6, NKG7, GNGT2, TRGV7, H2AC6, HNRNPA1P11, H3C10, SNX2, IRAG2, PTPN22, RAB37, KLRB1, PIP4K2A, RPL35AP33, GKAP1, ACMSD, RP4-631H13.4, OR51B2,
CEACAM21, CCDC7, RP11-4M23.4, INSM2, FCER1G, KLF1, MEF2C, CALHM6, RCSD1, AC116050.1, APLF, RAB8A, PPP3CC, SNX20, RNF168, GNLY, ADAM5, RASGRP4, RP11-216N14.7, SH3BGRL, BBOF1, FCN1, CD247, LRRK2, RAB8B
